Relations of Homo sapiens SCYL1 in curated interaction databases, through Pathway Commons

SCYL1 interacts with ACTB (BioGRID) [PMID 35831314]; ACTR1B (BioGRID) [PMID 26344197]; AGO2 (BioGRID) [PMID 25681748]; AGPAT3 (IntAct/BioGRID) [PMID 28514442, 33961781]; AKR7L (BioGRID) [PMID 33961781]; APOD (BioGRID) [PMID 33961781]; APP (BioGRID) [PMID 21832049]; ARCN1 (BioGRID) [PMID 30631079, 35271311]; ARF1 (BioGRID) [PMID 30631079]; ARF3 (BioGRID) [PMID 30631079]; ARF5 (BioGRID) [PMID 35844135]; ARID1A (BioGRID) [PMID 35831314]; ATP6V1E1 (BioGRID) [PMID 35271311]; AURKA (IntAct/BioGRID) [PMID 26186194, 28514442, 32989298, 33961781]; AVIL (IntAct/BioGRID) [PMID 28514442, 33961781]; AXIN1 (IntAct/BioGRID) [PMID 26871637]; BRD4 (IntAct) [PMID 22761572]; BTBD2 (BioGRID) [PMID 33961781]; C2CD6 (BioGRID) [PMID 33961781]; CAPZB (BioGRID) [PMID 35271311]; CARM1 (IntAct/BioGRID) [PMID 32707033, 35831314]; CCNF (BioGRID) [PMID 25980818]; CD93 (BIND/BioGRID/HPRD) [PMID 15459234]; CDC25A (IntAct/BioGRID) [PMID 21988832]; CDC42 (IntAct/BioGRID) [PMID 32707033].
SCYL1 interacts with CDH1 (BioGRID) [PMID 25468996]; CES2 (BioGRID) [PMID 33961781]; CFTR (IntAct) [PMID 36012204]; CHD1L (BioGRID) [PMID 21988832]; CKAP4 (BioGRID) [PMID 34079125]; CLXN (BioGRID) [PMID 33961781]; CNOT1 (IntAct/BioGRID) [PMID 32707033]; COIL (IntAct/BioGRID/HPRD) [PMID 16713569]; COPA (BioGRID) [PMID 30631079, 35271311, 35831314]; COPB1 (BioGRID) [PMID 30631079, 35271311, 35831314]; COPB2 (BioGRID) [PMID 30631079, 35271311, 35831314]; COPE (BioGRID) [PMID 30631079, 35271311]; COPG1 (BioGRID) [PMID 30631079, 35271311, 35831314]; COPG2 (BioGRID) [PMID 35831314]; COPZ1 (BioGRID) [PMID 35271311, 35831314]; CPSF6 (BioGRID) [PMID 35271311]; CRTC3 (BioGRID) [PMID 22863883]; CTDSPL2 (IntAct/BioGRID) [PMID 26496610]; CWC27 (BioGRID) [PMID 22939629]; DAPK1 (IntAct/BioGRID) [PMID 29513927]; DDX1 (IntAct/BioGRID) [PMID 32707033]; DDX23 (IntAct/BioGRID) [PMID 32707033]; DDX6 (IntAct/BioGRID) [PMID 32296183]; DNAJB3 (BioGRID) [PMID 33961781]; DUSP23 (IntAct/BioGRID) [PMID 28514442].
SCYL1 interacts with EBAG9 (BioGRID) [PMID 34079125]; EGFR (BioGRID) [PMID 28065597]; EIF3D (IntAct/BioGRID) [PMID 32707033]; EIF3E (IntAct/BioGRID) [PMID 32707033]; EIF3L (IntAct/BioGRID) [PMID 32707033]; EIF3M (IntAct/BioGRID) [PMID 32707033]; EMD (BioGRID) [PMID 34079125]; EP300 (BioGRID) [PMID 33742100]; ESR2 (BioGRID) [PMID 29509190]; EZH2 (BioGRID) [PMID 36517590]; GARS1 (BioGRID) [PMID 33961781]; GCN1 (IntAct/BioGRID) [PMID 32707033]; GIGYF2 (IntAct/BioGRID) [PMID 32707033]; GJA1 (BioGRID) [PMID 34079125]; GJD3 (BioGRID) [PMID 34079125]; GLDC (BioGRID) [PMID 34244482]; GORAB (BioGRID/HPRD) [PMID 12783284, 21988832, 30631079]; IKBIP (BioGRID) [PMID 33961781]; INS (BioGRID) [PMID 32457219]; IQGAP1 (IntAct/BioGRID) [PMID 32707033]; KLHL12 (IntAct/BioGRID) [PMID 32707033]; KLHL2 (IntAct/BioGRID) [PMID 28514442, 33961781]; LARP4 (IntAct/BioGRID) [PMID 32707033]; LENG1 (IntAct/BioGRID) [PMID 32296183]; LMAN2 (BioGRID) [PMID 35271311].
SCYL1 interacts with LMBR1L (BioGRID) [PMID 31073040]; LSM14A (IntAct/BioGRID) [PMID 32707033]; LTF (IntAct/BioGRID) [PMID 32707033]; LUC7L2 (BioGRID) [PMID 35271311]; MACF1 (IntAct/BioGRID) [PMID 32707033]; MAP1LC3B (BioGRID) [PMID 31006538]; MAPKAPK3 (IntAct/BioGRID) [PMID 32707033]; MBD3 (IntAct/BioGRID) [PMID 32707033]; MCM2 (BioGRID) [PMID 35831314]; MEIS2 (BioGRID) [PMID 33961781]; MTA1 (IntAct/BioGRID) [PMID 32707033]; NEK7 (IntAct/BioGRID) [PMID 27173435]; NFS1 (BioGRID) [PMID 36736316]; NOD2 (BioGRID) [PMID 27812135]; NSUN2 (IntAct/BioGRID) [PMID 32707033]; NTRK1 (BioGRID) [PMID 25921289]; NUP155 (BioGRID) [PMID 34079125]; NXF1 (IntAct/BioGRID) [PMID 32707033]; OGFOD1 (BioGRID) [PMID 35831314]; OTULINL (BioGRID) [PMID 31056421]; P4HA2 (IntAct/BioGRID) [PMID 27173435]; PIN1 (IntAct/BioGRID) [PMID 32296183]; PLEKHA4 (BioGRID) [PMID 31091453]; PLEKHF2 (IntAct/BioGRID) [PMID 32296183]; POLA2 (BioGRID) [PMID 26344197].
SCYL1 interacts with PRB3 (IntAct/BioGRID) [PMID 32707033]; PRKN (BioGRID) [PMID 35256949, 35509820]; PRMT1 (IntAct/BioGRID) [PMID 32707033]; PRPF6 (IntAct/BioGRID) [PMID 32707033]; REST (BioGRID) [PMID 25453754]; RIGI (BioGRID) [PMID 32513696]; RND2 (BioGRID) [PMID 31871319]; SAR1A (BioGRID) [PMID 35844135]; SAR1B (BioGRID) [PMID 35844135]; SATB1 (BioGRID) [PMID 33961781]; SEC13 (IntAct/BioGRID) [PMID 32707033]; SEC24C (BioGRID) [PMID 35271311]; SEC31A (IntAct/BioGRID) [PMID 26186194, 28514442, 32707033, 33961781, 35271311]; SEPTIN2 (IntAct/BioGRID) [PMID 32707033]; SLC25A46 (BioGRID) [PMID 32877691]; SLC35G1 (BioGRID) [PMID 33961781]; SLU7 (BioGRID) [PMID 33961781]; SMARCA4 (BioGRID) [PMID 35831314]; SMARCB1 (BioGRID) [PMID 35831314]; SMARCC1 (BioGRID) [PMID 35831314]; SMARCC2 (BioGRID) [PMID 35831314]; SMARCE1 (BioGRID) [PMID 35831314]; SMC1A (BioGRID) [PMID 35831314]; SMPD2 (IntAct/BioGRID) [PMID 32707033]; SMURF1 (BioGRID) [PMID 20804422].
SCYL1 interacts with SNCA (BioGRID) [PMID 36634849]; SND1 (IntAct/BioGRID) [PMID 32707033]; SNRPGP15 (IntAct/BioGRID) [PMID 32707033]; SORT1 (IntAct/BioGRID) [PMID 32707033, 33961781]; SPTY2D1 (BioGRID) [PMID 22939629]; SRSF1 (BioGRID) [PMID 35271311]; TAF6 (BioGRID) [PMID 35831314]; TCEA2 (IntAct/BioGRID) [PMID 32296183]; TES (BioGRID) [PMID 28378594]; THRAP3 (IntAct/BioGRID) [PMID 32707033]; TIPARP (BioGRID) [PMID 35439318]; TMED10 (BioGRID) [PMID 35271311]; TMEM17 (IntAct/BioGRID) [PMID 26638075]; TRIM67 (BioGRID) [PMID 36215168]; UBR3 (IntAct/BioGRID) [PMID 28514442]; XPO1 (BioGRID) [PMID 26673895]; ZFPL1 (BioGRID) [PMID 34079125]; ZRANB1 (BioGRID) [PMID 35944360].
SCYL1 is in a complex with ACTB (CORUM) [PMID 14729568]; ARID1A (CORUM) [PMID 14729568]; CARM1 (CORUM) [PMID 14729568]; SMARCA4 (CORUM) [PMID 14729568]; SMARCB1 (CORUM) [PMID 14729568]; SMARCC1 (CORUM) [PMID 14729568]; SMARCC2 (CORUM) [PMID 14729568]; SMARCD1 (CORUM) [PMID 14729568]; SMARCE1 (CORUM) [PMID 14729568].